# Bolwig organ

Organism: Drosophila melanogaster
Source: FlyBase phenotype annotations (phenotypic class, or the anatomical structure affected)

Visual organ of the larva that is anchored to the basal surface of the thin epithelium of the dorsal pouch, lateral to the musculature of the pharynx (Green et al., 1993; Hartenstein et al., 2019). It consists of a dense cluster of approximately 12 photoreceptor neurons and no support cells (Green et al., 1993; Hartenstein et al., 2019). It is connected to the brain via the Bolwig nerve (Green et al., 1993).

Genes whose perturbation gives this phenotype (33):
- Debcl (Death executioner Bcl-2): Debcl<59> (embryonic stage) PMID:19088092; Debcl<22> (embryonic stage) PMID:19088092
- eya (eyes absent): eya<cli-IID> PMID:10704398
- dpp (decapentaplegic): dpp<H46> PMID:11731450; dpp<E87> (ectopic) PMID:11731450
- Hsc70-4 (Heat shock protein 70 cognate 4): Hsc70-4<03550> PMID:9056770
- hid (head involution defective): hid<GMR.PG> PMID:10934800
- ato (atonal): ato<1> PMID:10357938
- gl (glass): gl<2> PMID:2770860; gl<60j> PMID:12417651
- hh (hedgehog): hh<hs.PI> (ectopic, heat sensitive) PMID:11731450; hh<8> PMID:10704398; hh<21> PMID:11731450; 2 more
- sine (sine): sine<1> PMID:9539434
- Dronc (Death regulator Nedd2-like caspase): Dronc<51> (embryonic stage 15, rescuable maternal effect) PMID:15572131
- fu (fused): fu<mH63> (germline clone) PMID:10704398
- aos (argos): aos<05845> PMID:9056770
- rho (rhomboid): rho<9> PMID:10357938; rho<hs.PSt> PMID:9693145
- tll (tailless): tll<hs.PS> PMID:10357938; tll<l49> PMID:10357938; tll<unspecified> PMID:17785526
- so (sine oculis): so<5> PMID:7910468; so<8> PMID:7910468; so<9> PMID:7910468; 6 more
- smo (smoothened): smo<2> (germline clone) PMID:10704398
- Egfr (Epidermal growth factor receptor): Egfr<f1> (heat sensitive) PMID:12163402
- exd (extradenticle): exd<1> PMID:11180834
- anon-VII-I8 (anon-VII-I8): anon-VII-I8<VII-I8> PMID:9056770; anon-VII-I8<III-A2> PMID:9056770
- AIF (Apoptosis inducing factor): AIF<T52> PMID:18309327
- alf: alf<VI-G6> PMID:9056770
- ptc (patched): ptc<8> PMID:8146172; ptc<9> PMID:11731450; ptc<5> PMID:10704398
- oop (out of place): oop<1> PMID:9539434
- ems (empty spiracles): ems<3> PMID:28306063; ems<3> PMID:7915837
- aop (anterior open): aop<e2d> PMID:8575295
- nate (not enough anterior extension): nate<1> PMID:9539434
- anon-VI-C4 (anon-VI-C4): anon-VI-C4<VI-C4> PMID:9056770
- beat-Ia (beaten path Ia): beat-Ia<tric-1> PMID:9847240; beat-Ia<tric-1> PMID:9539434; beat-Ia<unspecified>; 3 more
- roam (roaming): roam<1> PMID:9539434
- shg (shotgun): shg<2> PMID:12163402
- Fas2 (Fasciclin 2): Fas2<e76> PMID:9847240
- ci (cubitus interruptus): ci<Ce-2> PMID:10704398
- spi (spitz): spi<1> PMID:10357938; spi<1> PMID:9693145

Identifier: FBbt:00005805
Synonyms: Bolwig's organ; embryonic Bolwig's organ; embryonic visual system; larval Bolwig's organ; larval eye; stemmata organ
Parent terms: is a larval ocular segment sense organ; is a photoreceptor; is a internal sensillum; is a embryonic/larval head sensillum; is a anterior ectoderm derivative; part of late embryo
